Transcription factor: MSGN1 (mesogenin 1)
Species: Homo sapiens
Database: ChEA3, Enrichr query co-occurrence library
Content: the 300 genes that most often appear with the factor in gene lists submitted for enrichment analysis

Co-occurring genes (299):
HHAT RGS18 TINAGL1 AURKB DUSP29 GATA3 PLPPR3 PXDN PRDM1 DDIT4 GRHL3 AHNAK REXO2 LEF1 PGF FOS GBX2 MSX2 CXCL10 KLF4 IRX4 TBXT NCOA3 DLEC1 EGR1
MMP25 EPHA2 PTP4A3 ATF3 ALX4 FOXP1 CSTB HAAO SGK1 ZFHX3 SMAD7 GATA4 ADH7 BHLHE40 ARID5B TRPM2 DMTF1 CDX2 FGFR1 ZNF750 RUNX1 EDN1 ADRB2 CDKN1A DHX8
SLC6A2 LGALS12 OSER1 BCL6 BTG2 LPAR1 CELSR1 MSX1 HOXA1 EVX1 GATD3 CPA4 VSIG2 ZBTB16 SMAD3 BMP4 SOCS3 FOXC2 SNAI2 GASK1B TGFBR2 FOXA1 FOSL2 BCL11A ZFP36L1
RBFOX1 SMIM29 ANKRD1 SNAI1 RBM47 EOMES FOSL1 MAFB SLURP1 NELL2 MECOM TBX15 PAX5 HOOK2 MLF2 E2F7 EFNA5 SERPINB8 FMO4 CD82 HOXB1 KLF6 ABCA4 CCN1 FOXD3
TACSTD2 NAV2 MYF6 SOST CYRIA ANGPT1 SYNPO ANXA1 NR5A1 NAPSA BARX2 FOXB1 EGR2 LHX1 HAS2 SEMA3C VWF RGMA ALDH1A2 FADS1 EPHA4 TRIM55 SOX2 MOCOS ID3
GADD45A SOX6 ETS1 KHSRP TCF7L2 DDR2 DUSP10 ZEB2 PDGFB SPATA18 TRAPPC8 EBF2 WNT5A APOD NCOR2 MRTFA LMNA EDN2 KIT ASIC2 WNT8A LGALSL FLNB FBLN2 TMEM40
IRS2 EBF1 TWIST1 SIX1 SP8 DUSP5 SERPINE1 TWIST2 KIF26B NOTCH1 FGFBP1 TRIM29 TRIB2 IRX1 LFNG DHX15 CXCR4 CAVIN2 MYO3B PITX2 ST8SIA1 DUSP6 RARG CDX1 GDF15
FGFR2 SLC38A4 TNF ZFP36L2 ACKR3 PTGS2 CPNE1 JUN DHRS3 FLI1 SLIT1 ETV4 SOX9 ID2 GDNF VWCE PDPK1 CUEDC1 NR4A2 PAX7 MAD1L1 TBX3 WNT5B ATOH1 MUC2
IRF8 CADM1 CD200R1 PITRM1 TBX4 ALDH3A1 HES7 PPP1R1B LRATD1 BCL11B RREB1 FOXC1 TRIB1 KRT84 ARHGAP42 GFI1 IRF6 DLX2 LOXL2 POU3F2 RUNX3 KCNN4 ALLC EPAS1 CCBE1
ALDH1A3 IRS1 CHD6 KCNG1 NLGN1 NFIA HOOK1 PDE4B NOBOX ANPEP CCND1 KCNJ5 INHBA TGFBI MYC GBE1 OVOL1 CLDN4 LPIN1 PAX3 WT1 ACTC1 CASQ2 NRP1 SALL1
ESR1 HIVEP2 MYB KCTD11 MYH9 IER3 EFNA2 SPRED2 NCK2 NR5A2 SLC40A1 SERPINB2 CREB3L1 ADGRL2 BACH2 PDGFRA MAF PMEL NOG KLF5 TLE4 SMARCA2 GSE1 GLI2 GJB5
CXXC1 DYSF CXCL12 NR2F2 RTN4 TBX2 CCR7 PLK2 FST ZHX2 BTF3P11 FBN2 LRIG1 ESRRG LMO2 NFE2L2 NEUROD1 JAG1 SLC7A11 NLRP6 GSX2 TENM4 CDH23 MSI2
